Attenuated Adenomatous Polyposis Coli
Homo sapiens, Rat Genome Database disease ontology annotations

Identifier: DOID:9002232
Synonyms: Brain Tumor-Polyposis Syndrome 2
Parent terms: is a Gardner Syndrome
Evidence codes: IAGP association of genotype and phenotype

Genes annotated directly (1):
- APC (APC regulator of Wnt signaling pathway): IAGP from ClinVar PMID:11317365
